Organism: Gallus gallus
Source: Gene Ontology annotations
Aspect: biological process
Evidence codes: IEA electronic annotation

Genes annotated directly: involved in, IEA (6):
- VPS37C (VPS37C subunit of ESCRT-I)
- VPS37B (VPS37B subunit of ESCRT-I)
- RAB11A (RAB11A, member RAS oncogene family)
- SNF8 (SNF8, ESCRT-II complex subunit)
- VPS4B (vacuolar protein sorting 4 homolog B)
- VPS4A (vacuolar protein sorting 4 homolog A)

GO term: multivesicular body assembly
The aggregation, arrangement and bonding together of a set of components to form a multivesicular body, a type of late endosome in which regions of the limiting endosomal membrane invaginate to form internal vesicles; membrane proteins that enter the internal vesicles are sequestered from the cytoplasm.
Identifier: GO:0036258
Synonyms: multivesicular body biogenesis; MVB biogenesis; MVB formation
Parent terms: is a multivesicular body organization; is a organelle assembly
